GO term: 1,4-alpha-oligoglucan phosphorylase activity
Species: Sus scrofa
Database: Gene Ontology annotations
Description: Catalysis of the reaction: 1,4-alpha-D-glucosyl(n) + phosphate = 1,4-alpha-D-glucosyl(n-1) + alpha-D-glucose 1-phosphate.
Identifier: GO:0004645
Parent terms: is a hexosyltransferase activity
Child terms with annotated genes: glycogen phosphorylase activity (3)
Aspect: molecular function
Evidence codes: IEA electronic annotation

Genes annotated directly (3):
- PYGM (glycogen phosphorylase, muscle associated): enables, IEA
- PYGB (glycogen phosphorylase B): enables, IEA
- PYGL (glycogen phosphorylase L): enables, IEA
